Organism: Rattus norvegicus
Source: Rat Genome Database disease ontology annotations
Evidence codes: ISO sequence orthology

Genes annotated directly (1):
- Hmox1 (heme oxygenase 1): ISO from CTD PMID:36193742

Disease: anterior compartment syndrome
Rapid swelling, increased tension, pain, and ischemic necrosis of the muscles of the anterior tibial compartment of the leg, often following excessive PHYSICAL EXERTION.
Identifier: DOID:3933
Synonyms: anterior compartment syndromes; Anterior Tibial Syndrome; anterior tibial syndromes
Parent terms: is a compartment syndrome
